Organism: Homo sapiens
Source: Harmonizome dataset PhosphoSitePlus Substrates of Kinases
Set type: kinase
Association: substrate-kinase associations from low-throughput or high-throughput phosphoproteomics data
Measurement: association by data aggregation

Genes (18):
AR CDK1 CDK11B CDK12 CDK2 CDK4 CDK6 CILK1 E2F1 ESR1 MCM2 NR5A1 PCGF6 POLR2A RARA RARG SMAD1 TP53

Gene list: CDK7
cyclin-dependent kinase 7. The protein encoded by this gene is a member of the cyclin-dependent protein kinase (CDK) family. CDK family members are highly similar to the gene products of Saccharomyces cerevisiae cdc28, and Schizosaccharomyces pombe cdc2, and are known to be important regulators of cell cycle progression. This protein forms a trimeric complex with cyclin H and MAT1, which functions as a Cdk-activating kinase (CAK). It is an essential component of the transcription factor TFIIH, that is involved in transcription initiation and DNA repair. This protein is thought to serve as a direct link between the regulation of transcription and the cell cycle. [provided by RefSeq, Jul 2008] (NCBI Entrez Gene Database, 1022)
Link: http://www.ncbi.nlm.nih.gov/gene/1022
